# RNA accumulation: absent

Organism: Candida albicans SC5314
Source: Candida Genome Database phenotype annotations

Abundance of a specified RNA or class of RNAs.

Genes whose perturbation gives this phenotype (6):
- HBR1 (nucleoside-triphosphatase): null, heterozygous diploid, classical genetics, +Met PMID:21372131; repressible, heterozygous diploid, classical genetics, +Met and -Met PMID:21372131
- MCU1 (Mcu1p): null, homozygous diploid, classical genetics PMID:42543034
- RTG1 (Rtg1p): null, homozygous diploid, classical genetics PMID:41508847
- RTG3 (Rtg3p): null, homozygous diploid, classical genetics PMID:41508847
- SSY1 (Ssy1p): null, homozygous diploid, classical genetics, under induction by peptidoglycan fragments PMID:40695824
- STP1 (Stp1p): null, homozygous diploid, classical genetics, under induction by peptidoglycan fragments PMID:40695824
